# DDD85646

Organism: Homo sapiens
Source: Probes & Drugs

Targets (4):
- KCNH2 (potassium voltage-gated channel subfamily H member 2): biochemical pActivity 4.55
- NMT1 (N-myristoyltransferase 1): biochemical pActivity 8.05
- NMT2 (N-myristoyltransferase 2): inhibitor; biochemical pActivity 8.52
- TB10.61.2550: biochemical pActivity 9.0
